Organism: Rattus norvegicus
Source: Alliance of Genome Resources disease annotations
Evidence codes: IEA electronic annotation

Associated genes (1):
- Lmna (lamin A/C): implicated via orthology, IEA based on LMNA (Hsa)

Disease: lipoatrophic diabetes mellitus
A type 2 diabetes mellitus that is characterized by severe insulin resistance and lipodystrophy.
Identifier: DOID:11712
Synonyms: FAMILIAL PARTIAL LIPODYSTROPHY 2; lipoatrophic diabetes
Parent terms: is a lipodystrophy; is a type 2 diabetes mellitus
